Organism: Homo sapiens
Source: Enrichr library ARCHS4 Cell-lines
Set type: genes most highly and specifically expressed in a cell line or tissue across uniformly processed public RNA-seq samples
Resource: http://amp.pharm.mssm.edu/archs4

Genes (2394):
AANAT AARSD1 ABCA7 ABCD2 ABCG1 ABCG2 ABHD11 ABHD12 ABHD14A ABHD14B ABHD15 ABHD2 ABHD3 ABTB1 ACAP3 ACAT1 ACBD4 ACD ACOXL ACP5 ACSS1 ACTL10 ACTL6A ACTL8 ACY3
ADA ADAM15 ADAM23 ADAM33 ADAM8 ADAMTS17 ADAMTS2 ADAMTS20 ADAMTS7P1 ADAMTS7P4 ADAMTSL2 ADAP2 ADAT3 ADCY1 ADCY5 ADCY7 ADD2 ADGRB1 ADGRE1 ADGRE2 ADGRE5 ADGRG2 ADGRG5 ADGRL1 ADH5P4
ADM2 ADORA2A ADPGK ADPRH ADRB2 ADTRP AEBP1 AFAP1L2 AGAP2 AGPAT2 AGPAT3 AIF1 AIFM1P1 AIM2 AJAP1 AK2P2 AKAP8P1 AKR1C7P ALDH16A1 ALDH3B1 ALDOAP1 ALDOAP2 ALDOB ALG1 ALG1L15P
ALG1L1P ALG1L3P ALG1L5P ALG1L6P ALG1L8P ALG1L9P ALG3 ALOX15P2 ALOX5 ALOX5AP AMDHD2 ANAPC1P1 ANAPC2 ANKDD1A ANKDD1B ANKRD12 ANKRD23 ANKRD30A ANKRD30B ANKRD30BP1 ANKRD30BP2 ANKRD30BP3 ANKRD34A ANKRD36BP2 ANKRD39
ANKRD44 ANKRD63 ANO9 ANP32AP1 ANP32BP1 ANXA11 ANXA2P2 ANXA2R AP5Z1 APBB1IP APCDD1 APLN APOBEC3B APOBEC3C APOBEC3G APOBEC3H APOL3 AQP12A AQP12B ARHGAP15 ARHGAP23P1 ARHGAP24 ARHGAP26 ARHGAP4 ARHGAP45
ARHGAP6 ARHGAP9 ARHGDIB ARHGEF3 ARID5A ARK2C ARL11 ARPC1B ARPC5 ARPC5L ARSA ARSDP1 ASB13 ASB16 ASB2 ASIC5 ASIP ASLP1 ASMTL ASPDH ASPHD2 ASS1 ASS1P12 ASS1P6 ASS1P9
ASXL3 ATAD3C ATF4P3 ATOSA ATP10A ATP13A1 ATP2A3 ATP2B2 ATP4B ATP5F1D ATP5MGP2 ATP5MGP3 ATP5MKP1 ATP6V0B ATP6V0C ATP6V1C2 ATP6V1G2 ATP8A2P1 ATRNL1 AUTS2 AVP AVPR1A AVPR1B AVPR2 AZGP1
B2M B3GAT1 B3GAT3 BAGE2 BAGE5 BANF1 BARX2 BCAP31P1 BCAP31P2 BCHE BCL11A BCL2 BCL2L11 BCLAF1P2 BCRP4 BDP1P BEND4 BEST3 BFSP2 BHLHA15 BHLHE22 BHLHE23 BHLHE41 BIK BIN2
BLK BLNK BLVRA BMF BMP6 BMP7 BMP8A BMP8B BMS1P21 BMS1P22 BNC2 BNIP3P11 BNIP3P22 BNIP3P29 BOLA2B BOP1 BPIFC BRD7P2 BRD9P2 BSCL2 BSND BSPRY BST2 BTBD19 BTF3P10
BTG2 BTK BTN3A1 BTN3A2 BTN3A3 BUB1B-PAK6 BUD23 C13orf42 C1DP5 C1QA C1QC C1QL2 C1QL3 C1QTNF9B C2CD4A C3AR1 C8G CA7 CA9 CABLES1 CACNA1D CACNG4 CACNG5 CACYBPP2 CALCRL
CALHM1 CALML3 CALML6 CALN1 CAMKV CAP1P2 CAPN14 CAPN3 CARD11 CARD16 CARMIL2 CARNS1 CASP1 CASP10 CASP1P2 CASP8 CASQ1 CASR CBFA2T3 CBLN3 CBR3 CBX1P3 CBX3P1 CBX3P2 CBX3P9
CBX7 CCBE1 CCDC112 CCDC124 CCDC141 CCDC144NL CCDC159 CCDC187 CCDC39 CCDC42 CCDC78 CCDC86 CCDC88B CCK CCL1 CCL25 CCL3 CCL3P1 CCM2 CCN4 CCND2 CCR1 CCR2 CCR3 CCT6B
CD109 CD163L1 CD177 CD177P1 CD180 CD247 CD27 CD28 CD300A CD300C CD300LF CD320 CD33 CD36 CD37 CD38 CD48 CD53 CD68 CD7 CD70 CD72 CD74 CD79A CD86
CD8A CD8B CD9 CD99 CDC20P1 CDC42EP5 CDC42P6 CDCA7L CDH18 CDH19 CDH4 CDIP1 CDK14 CDK2AP2 CDKN1C CDKN2A CDNF CDRT15P1 CDSN CDYL CEACAM21 CELF2 CEMP1 CENPM CEP128
CES4A CFAP144P1 CFAP45 CFAP99 CFC1 CFHR4 CFL1 CFL1P2 CFL1P5 CGAS CGNL1 CHCHD10 CHCHD2 CHCHD2P2 CHCHD2P6 CHCHD2P9 CHCHD3P3 CHEK2P2 CHI3L1 CHRM3 CHRNA6 CHRNB1 CHST12 CHST15 CHST7
CHST8 CHSY3 CHTF18 CIAO2A CIAO2AP2 CICP2 CICP24 CICP8 CIMAP1B CIMAP2 CIMIP2B CISD3 CLCNKA CLDN14 CLDN3 CLEC19A CLEC3B CLEC4G CLEC4GP1 CLEC4M CLEC7A CLIC2 CLK2P1 CLN6 CLPX
CMAHP CMKLR1 CMTM1 CMTM7 CMTM8 CNBD2 CNDP2 CNTN5 CNTNAP2 CNTNAP3 CNTNAP3B CNTNAP3P2 CNTNAP4 COA7 COBL COL23A1 COL24A1 COL4A3 COL4A4 COL6A4P2 COL9A3 COMMD4 COMTD1 COPE COPZ2
CORO1A CORO7 CORO7-PAM16 COX20P1 COX20P2 COX5A COX5BP7 COX7B2 COX8A COXFA4L2 CPA6 CPLANE2 CPLX3 CPNE4 CPNE6 CPT1A CPTP CPXM1 CR2 CRACR2B CREG1 CRHBP CRIP1 CRIP3 CRLF2
CRMP1 CROCC2 CRYBB1 CSAG2 CSF2RB CSK CSNK1G2 CSPG4P13 CSPG4P3Y CSPG4P4Y CST7 CSTB CT83 CTAG1A CTAG1B CTBP2P1 CTBP2P6 CTLA4 CTNNA3 CTNND2 CTRL CTSLP8 CTSS CTXN1 CTXN3
CUL1 CUTA CX3CR1 CXADRP1 CXADRP2 CXADRP3 CXCL10 CXCL12 CXCL6 CXCL9 CXCR2P1 CXCR3 CXCR4 CXXC4 CYBA CYBB CYCSP41 CYCSP45 CYCSP6 CYFIP2 CYP24A1 CYP27B1 CYP2D6 CYP2D7 CYP2D8P
CYP4F11 CYP4F23P CYRIB CYTH1 CYTH4 CYTIP DAPP1 DBF4P1 DBH DBX1 DCLK2 DCST1 DCST2 DCX DDIT4L DDN DDOST DDX11 DDX12P DDX28 DDX3Y DDX53 DEF6 DENND2D DENND4A
DENND6B DEPTOR DERL3 DGKB DGKG DGKZP1 DHCR7 DHFRP1 DHX15 DHX40P1 DIPK1B DISP3 DMRT1 DMRT2 DMRT3 DNAAF4 DNAH10 DNAI2 DNAJC30 DNAJC4 DNAJC5G DNASE1L3 DND1 DND1P1 DNM1P24
DNM1P34 DNPH1 DOC2GP DOCK10 DOCK2 DOCK8 DOK5 DOK6 DPEP1 DPM2 DPM3 DPP6 DPP7 DPY19L2P3 DPY19L2P5 DPYSL4 DSCAM DSCR4 DSCR8 DSG1 DSTNP4 DTX1 DUS1L DUSP2 DUSP22
DUSP23 DUSP26 DUT DUXAP8 DUXAP9 DYNLT4 DYNLT5 E2F2 ECM1P2 EDA EDEM1 EDN2 EDN3 EEF1A1P10 EEF1A1P11 EEF1A1P12 EEF1A1P13 EEF1A1P17 EEF1A1P19 EEF1A1P24 EEF1A1P29 EEF1A1P33 EEF1A1P36 EEF1A1P38 EEF1A1P4
EEF1A1P41 EEF1A1P6 EEF1A1P9 EEF1B2P2 EEF1DP1 EEF2KMT EFL1P1 EFNA3 EGFEM1P EGFL6 EGFL7 EIF1AXP1 EIF1AY EIF4A1P10 EIF4A1P2 EIF4A1P4 EIF4BP3 EIF4BP6 EIF4HP1 EIF5AP4 ELFN1 ELFN2 ELK2AP ELK2BP ELMO1
EMB EMBP1 EMC10 EMID1 EML3 ENAM ENDOG ENKD1 ENO1P2 ENO3 ENPP7P11 ENPP7P7 ENTPD8 ENTR1 EPHX1 EPN1 EPSTI1 ERAP2 ERICH3 ERMN ERN1 ERP29 ESPN ESRP1 ETV2
ETV6 EVI2A EVI2B EVI5L EVPLL EVX1 EXD1 EXD3 EXOC3L4 EYA1 EYA2 F8A3 FAAH2 FADS2 FADS3 FAM107B FAM131C FAM133A FAM167A FAM174B FAM178B FAM185BP FAM209A FAM27B FAM27D1
FAM30B FAM30C FAM3A FAM3B FAM74A4 FAM78A FAM86B1 FAM86B2 FAM86C2P FAM86EP FAM86FP FAM86HP FAM86JP FAM86KP FAM89B FARSBP1 FAU FBLN7 FBXL22 FBXL6 FBXL8 FBXO16 FBXO41 FBXW9 FCER2
FCGBP FCHO1 FCMR FCRL4 FCRLA FCRLB FEM1AP1 FERMT1 FGD2 FGD3 FGD5 FGD5P1 FGF9 FH FHL1 FIBP FKBP11 FKBP1C FKBP2 FKBP6 FLAD1 FLI1 FLYWCH1P1 FMN1 FMNL1
FN1 FNDC10 FOXO6 FOXP2 FOXR1 FOXS1 FPGS FPR2 FRG1DP FRG1EP FRG1JP FRMD1 FRMD3 FRMPD3 FSTL4 FTH1P11 FTH1P16 FTH1P20 FTH1P23 FTH1P7 FTH1P8 FTLP15 FTLP2 FTLP3 FUT6
FUT7 FXYD2 FXYD6P2 G0S2 G6PC3 GABRG2 GABRR2 GADD45G GAGE12C GAGE12D GAGE12F GAGE12G GAGE2E GAL GALNT14 GALNT15 GALNT17 GALNT18 GALNT9 GALR2 GANAB GAPDHP44 GARIN2 GAS2 GAS2L2
GAS6 GAS7 GASK1A GBA1 GCDH GCNT4 GFI1 GFM1 GGT1 GGT2P GGT3P GGT4P GGTLC1 GGTLC2 GGTLC4P GGTLC5P GHDC GIMAP2 GIMAP4 GIMAP6 GIMAP8 GLI2 GLRA4 GLS2 GLYATL1P1
GLYATL1P4 GMDS GMFG GMIP GMPPB GNAI2 GNG13 GNG5P3 GNPTAB GNPTG GOLGA2P11 GOLGA2P2Y GOLGA2P3Y GOLGA2P8 GOLGA6A GOLGA6L11P GOT2P2 GPAA1 GPAT2 GPD1 GPM6B GPNMB GPR132 GPR150 GPR152
GPR160 GPR20 GPR31 GPR55 GPRIN1 GPRIN3 GPSM3 GPX7 GRAMD4P2 GRAMD4P7 GRAMD4P8 GRAP GRAPL GRB7 GRIA4 GRIK1 GRIN2A GRIN2C GRIN3B GRK1 GRN GSDMD GSTA9P GTF2IP2 GTF2IP23
GTF2IP5 GTF2IP8 GTSF1 GUCY2EP GUSB GYG2P1 GZMA H1-10 H2AZP3 H2BC19P H3C9P H3P16 HAGHL HAPLN3 HAUS4P1 HAUS6P3 HAVCR2 HBA1 HCG27 HCG4P5 HCG4P7 HCLS1 HCRT HDAC10 HDGFP1
HERC2P4 HERPUD1 HEY2 HGF HHATL HID1 HK2P1 HLA-A HLA-B HLA-C HLA-DMA HLA-DMB HLA-DOB HLA-DPA1 HLA-DQA2 HLA-DRA HLA-DRB1 HLA-DRB3 HLA-DRB4 HLA-G HLA-J HLA-K HLA-U HM13 HMCN2
HMGA1P1 HMGA1P3 HMGA1P8 HMGB1P28 HMGN1P15 HMGN1P26 HMGN1P37 HMGN2P13 HMGN2P17 HMGN2P18 HMGN2P24 HMGN2P25 HMGN2P4 HMGN5 HMOX1 HNRNPA1P12 HNRNPA1P25 HNRNPA1P28 HNRNPA1P4 HNRNPA1P53 HNRNPA1P70 HNRNPA1P71 HNRNPA1P8 HNRNPA3P12 HNRNPA3P4
HNRNPCP1 HNRNPCP2 HNRNPCP7 HNRNPKP1 HNRNPKP2 HNRNPKP4 HPDL HRH3 HS6ST1P1 HSD11B2 HSD17B10 HSD17B8 HSF4 HSH2D HSP90AB3P HSP90B2P HSPA8P4 HSPA8P5 HSPB1P1 HSPD1P1 HTR2C HTR3C HUS1B HYOU1 ICA1
ICAM1 ICAM2 ICAM3 ICAM5 ICOSLG IFI16 IFI30 IFIH1 IFIT2 IFITM5 IFRD2 IGFALS IGFBP3 IGHA1 IGHA2 IGHE IGHG1 IGHG2 IGHG3 IGHG4 IGHGP IGHV1OR15-6 IGKC IGKV1OR1-1 IGLC1
IGLC2 IGLCOR22-1 IGLJCOR18 IGLL1 IGLL3P IGLL5 IGLON5 IGLV1-41 IGLV6-57 IGLVIVOR22-1 IGSF10 IGSF21 IKBKE IKBKGP1 IKZF1 IKZF3 IL10 IL10RA IL12B IL12RB1 IL15RA IL16 IL17C IL19 IL21R
IL22 IL24 IL26 IL2RB IL3RA IL4I1 IL5RA IL6R IL9RP4 ILDR1 ILF2P2 IMP3 IMPDH1 IMPDH1P4 INAVA INGX INHBB INO80B INPP4A INSM1 IPCEF1 IPO7P2 IQGAP2 IRAG2 IRAK1
IRF4 IRF5 IRF7 IRF8 IRX4 ISCA1P1 ISCA1P4 ISCU ISG20 ISL2 ISLR ITGAL ITGAM ITGB2 ITGB7 ITLN2 ITM2C ITPA ITPRIPL1 IZUMO1R IZUMO4 JAKMIP1 JAKMIP2 JAKMIP3 JAZF1
JCHAIN JMJD8 JSRP1 KASH5 KCNA2 KCNA3 KCNAB2 KCNF1 KCNH2 KCNH4 KCNJ12 KCNJ4 KCNK12 KCNK7 KCNK9 KCNMB2 KCNN3 KCNQ1 KCNQ3 KCNQ4 KCNQ5 KCNS3 KCNT1 KCP KCTD12
KDM5D KEL KERA KHDC1 KIAA0040 KIAA0319 KIAA1217 KIF19 KIF21B KIF26A KIF26B KIF4B KIR2DL4 KISS1R KIT KLF13 KLF15 KLF2P2 KLHDC9 KLHL6 KLK1 KLK14 KLK15 KMO KNDC1
KNOP1P4 KNOP1P5 KREMEN2 KRT12 KRT13 KRT14 KRT15 KRT16 KRT16P1 KRT16P2 KRT16P3 KRT17P1 KRT17P2 KRT17P4 KRT17P5 KRT17P7 KRT18P39 KRT2 KRT223P KRT24 KRT31 KRT36 KRT39 KRT40 KRT5
KRT6A KRT6B KRT83 KRT86 KRT87P KRTAP1-3 KRTAP10-4 KRTAP10-6 KRTAP10-7 KRTAP16-1 KRTAP3-2 KRTAP3-3 KRTAP4-1 KRTAP4-4 KRTAP5-11 KRTAP9-12P KRTCAP2 LAIR1 LAIR2 LAP3P2 LAPTM5 LAT LAT2 LBH LBR
LCN10 LCN8 LCP1 LCP2 LCT LDC1P LDHBP2 LDLRAP1 LEFTY2 LGALS9 LGALS9B LGALS9C LGI2 LGI3 LGMN LGMNP1 LHFPL1 LHX3 LHX5 LHX8 LILRA1 LILRA2 LILRA4 LILRB1 LILRB2
LILRB3 LILRP2 LIME1 LINC00265-2P LINC00266-2P LINGO3 LIPE LKAAEAR1 LMAN1L LMF2 LONRF2P1 LORICRIN LPIN1 LPL LPXN LRFN4 LRP8 LRPAP1 LRRC14B LRRC25 LRRC26 LRRC37A13P LRRC38 LRRC53 LRRN2
LRRN4 LRRTM3 LRWD1 LSM7 LSP1 LTB LTF LY6G5C LY75 LY75-CD302 LY86 LY96 LYL1 LYPLA1P3 LYPLA2P1 LYZL4 MACC1 MACROD1 MAF MAGEA1 MAGEA9 MAGEA9B MAGEB6 MAL MAMDC2
MAN2C1 MAP10 MAP2K7 MAP3K1 MAP3K14 MAP3K19 MAP4K1 MAP4K2 MAPK13 MARCHF9 MAST4 MATN2 MB MBLAC1 MBNL1 MBOAT1 MBP MCM5 MCM7 MCRIP2 MCTP1 MDFIC ME3 MEF2C MEF2D
MEGF6 MEMO1P1 MESP1 MESP2 METTL27 MFNG MFSD1 MFSD12 MFSD2A MGAT5B MGLL MICAL2 MICD MICOS10 MICOS10-NBL1 MICOS10P3 MIF MILR1 MINDY1 MIR1199 MIX23P1 MKRN9P MLC1 MLLT10P1 MLLT10P2
MLLT6 MMP13 MMP24OS MNX1 MOB3A MORC1 MORF4L1P1 MPG MRC1 MRGPRE MRGPRG MROH5 MRPL3P1 MRPL4 MRPS24 MRRFP1 MS4A1 MS4A4A MS4A4E MS4A6A MSRB1 MT1A MT1P1 MT3 MTATP6P2
MTATP8P1 MTATP8P2 MTCO1P3 MTCO2P12 MTCO3P12 MTCO3P22 MTHFD1P1 MTND4P24 MTND6P3 MTURN MTUS2 MTX1LP MX1 MXRA5Y MYBPC2 MYBPH MYC MYCN MYDGF MYH8 MYL1 MYL12BP2 MYLK2 MYLKP1 MYO1F
MYO5A MYO7A MYRFL MZB1 MZT2A MZT2B NAA80 NADK NAGPA NAMPTP1 NANOS3 NAPRT NAT16 NBEAP1 NBEAP3 NBPF14 NCAM1 NCF1 NCF1B NCF1C NCF2 NCF4 NCK2 NCKAP1L NCLN
NCOR1P2 NDOR1 NDUFAF3 NDUFS8 NDUFV1 NDUFV2 NDUFV2P1 NECTIN1 NETO1 NEURL3 NEUROG2 NEUROG3 NF1P1 NF1P2 NF1P9 NFATC1 NGB NHLRC4 NINJ1 NKAIN2 NKD2 NLGN1 NLN NLRC5 NLRP11
NLRP13 NLRP2 NLRP4 NLRP5 NLRP6 NLRP7 NLRP9 NME2P1 NMRK1 NOC2LP1 NOC2LP2 NOD1 NOD2 NOP56P1 NOP56P3 NOTCH1 NOXA1 NPDC1 NPIPB15 NPIPB1P NPIPB6 NPL NPM1P25 NPTXR NPW
NR1D1 NRADDP NRCAM NRM NRROS NRTN NSUN5P2 NT5C3AP1 NT5M NTF3 NTM NTN1 NTSR1 NUAK2 NUBP2 NUCKS1P1 NUDT8 NUP210P3 NUP62 NUPR2 NXF3 NXPH1 NXPH4 OAS1 OAS2
OAZ1 OBP2A OCA2 OCSTAMP ODAD4 OFD1 OFD1P6Y OGDH OLFM1 OLFML2B OLIG1 OMG OR2C1 OR2T8 OR2W3 OR4C6 OR52E6 OR7E148P OR7E22P OR7E47P OR7E55P ORAI2 OSM OTX2 OVOL2
OVOL3 OXCT2 OXTR P2RX5 P2RX6P P2RX7 P2RY10 P2RY6 P2RY8 P4HTM PABPC1P10 PABPC1P4 PACSIN1 PADI4 PAGE1 PAGE5 PAICSP4 PAIP2B PAK6 PALD1 PANX2 PAQR4 PARD3B PARD6A PARP1
PARP10 PARVB PARVG PATL2 PCBP1 PCBP3 PCDH1 PCDH12 PCOLCE2 PCP4 PDCD1 PDE1B PDE4A PDF PDIA2 PDIA4 PDLIM1P4 PEBP1 PELI1 PERM1 PES1P1 PET100 PEX5L PFKL PFKM
PFN1P1 PGAM4 PGAP3 PGGT1BP2 PGLYRP1 PGLYRP4 PHACTR3 PHKG1P1 PHKG1P2 PHLPP1 PHYHIP PIEZO2 PIF1 PIK3AP1 PIK3CG PIK3IP1 PIK3R3 PIK3R5 PIM2 PIM3 PIP4K2A PIP5KL1 PIWIL3 PKM PKMP1
PKMP4 PKMYT1 PLA2G15 PLA2G2D PLA2G2F PLA2G4A PLA2G4D PLAC8 PLCL1 PLCL2 PLD4 PLEK PLEKHG4B PLEKHH3 PLEKHN1 PLK3 PLPP5 PLXNA2 PLXNA4 PLXNC1 PML PMPCA PMS2P1 PMS2P10 PMS2P5
PMVK PNLDC1 PNOC PNPLA5 PNPLA7 PNRC2P1 PODXL2 POLD2 POLR2L POLR2MP1 POLR3GL POM121B POMC PORCN POTEB POTEB3 POTEC POTEJ POU2AF1 POU5F1P6 PPBPP2 PPCDC PPFIBP2 PPIAL4C PPIAL4D
PPIAP1 PPIAP11 PPIAP14 PPIAP19 PPIAP2 PPIAP21 PPIAP22 PPIAP29 PPIAP31 PPIAP33 PPIAP6 PPIAP7 PPIB PPM1M PPP1R14B PPP1R14BP2 PPP4R3C PPP6R1 PQBP1 PRADC1 PRAMEF2 PRAMEF25 PRDM1 PRDM12 PRDM13
PRDX4 PRDX5 PREB PRELID1P1 PRKCSH PRKD1 PRKY PRLH PROB1 PRR13P5 PRR14 PRR15 PRR18 PRR22 PRR25 PRR29 PRR34 PRR5 PRR5-ARHGAP8 PRRG2 PRRT4 PRRX1 PRSS1 PRSS16 PRSS2
PRSS29P PRSS33 PSD4 PSMA6P1 PSMB10 PSMB8 PSMB9 PSMD4P1 PSME2P2 PSPHP1 PTK2B PTP4A3 PTPN18 PTPN6 PTPN7 PTPRD PTPRM PTPRO PTPRT PTPRVP PTRH1 PXT1 PYCARD PYCR2 PYCR3
PYDC1 QTRT1 RAB30 RAB33A RAB36 RAB39A RAB3IL1 RAC1P2 RAC1P5 RAC2 RAI2 RAMP3 RANP6 RAP2B RAPGEF1 RASA3 RASA4 RASA4B RASA4CP RASA4DP RASAL1 RASAL3 RASGRF1 RASL10B RASSF2
RASSF4 RASSF5 RASSF6 RBBP4P1 RBBP4P5 RBFOX1 RBM17P1 RBM17P2 RBM22P3 RBM22P5 RBM38 RBM44 RBMXP4 RCBTB2 RCCD1 RCSD1 REEP1 REEP4 REP15 REPIN1 REPS2 RERE RERGL RFPL3S RFPL4AP1
RFX7 RGL1 RGPD1 RGPD3 RGS1 RGS11 RGS14 RGS16 RGS18 RGS6 RGS9 RHBDF2 RHEBL1 RHOH RHOXF1P1 RHOXF1P2 RHPN1 RIMBP2 RIMS3 RIPK3 RNASE6 RNF126 RNF133 RNF135 RNF144B
RNF148 RNF180 RNF183 RNF186 RNF208 RNF5P1 RNPS1P1 ROM1 ROR1 RPH3AL RPL10AP6 RPL10P15 RPL12P10 RPL12P16 RPL12P2 RPL12P27 RPL12P6 RPL13AP2 RPL13AP20 RPL13AP5 RPL13P12 RPL14P1 RPL14P3 RPL15P2 RPL15P3
RPL18AP16 RPL18P13 RPL21P129 RPL21P2 RPL21P28 RPL21P39 RPL21P43 RPL21P9 RPL22P11 RPL22P22 RPL23AP18 RPL23AP27 RPL23AP29 RPL23AP3 RPL23AP49 RPL23AP65 RPL24P2 RPL24P4 RPL24P8 RPL26P30 RPL29P12 RPL29P33 RPL31P49 RPL31P63 RPL34P34
RPL35P1 RPL35P5 RPL37P23 RPL3P7 RPL4P2 RPL4P4 RPL4P5 RPL5P34 RPL6P27 RPL7AP11 RPL7AP30 RPL7AP31 RPL7AP4 RPL7AP6 RPL7AP60 RPL7AP66 RPL7AP8 RPL7L1P1 RPL7P1 RPL7P15 RPL7P18 RPL7P23 RPL7P42 RPL9P7 RPLP0P6
RPLP1 RPS10P2 RPS15P5 RPS20P14 RPS23P1 RPS23P8 RPS26P11 RPS26P13 RPS26P15 RPS26P3 RPS26P31 RPS26P47 RPS26P6 RPS27P15 RPS27P16 RPS28P7 RPS2P25 RPS2P35 RPS2P46 RPS2P55 RPS2P7 RPS3AP26 RPS3AP6 RPS4Y1 RPS6KA2
RPS6KB2 RPS7P11 RPS7P3 RPS7P8 RPS9P1 RPSA2 RPSAP12 RPSAP15 RPSAP19 RPSAP29 RPSAP47 RPSAP54 RPSAP55 RPSAP61 RPSAP7 RPSAP76 RPUSD1 RRN3P2 RRP1 RSPH4A RSPH6A RSPO2 RSU1P1 RTN3 RTN3P1
RTN4RL2 RTP3 RTP4 RUBCN RUFY4 RUNX3 RYR3 S100A4 S100Z SAMD10 SAMD9L SAP25 SAPCD2 SARDH SCAMP2 SCAMP3 SCARB1 SCNN1B SCRN2 SCRT2 SCX SDR16C6P SDR42E2 SDSL SEC11C
SEC14L1 SEC16B SELPLG SEMA3D SEMA3G SEPTIN1 SEPTIN14P2 SEPTIN6 SERP1 SETBP1 SETD6 SETP14 SFMBT2 SFRP2 SFRP5 SFTPA1 SFTPA2 SFTPC SGSM3 SH2B2 SH2D2A SH2D3C SH3BP1 SH3BP5 SH3GL1P3
SH3GLB2 SH3RF3 SHANK1 SHANK2 SHC3 SHCBP1 SHISA8 SHISAL2A SHROOM2P1 SIAH2 SIGLEC17P SIGLEC22P SIGLEC7 SIGLEC9 SIGMAR1 SIK1 SIPA1L2 SIRPA SKAP1 SKOR1 SLA SLAMF7 SLAMF8 SLC12A7 SLC13A1
SLC15A3 SLC16A10 SLC16A14 SLC17A5 SLC17A9 SLC19A1 SLC1A4 SLC22A1 SLC22A31 SLC25A10 SLC25A19 SLC25A39 SLC25A45 SLC25A5P2 SLC29A1 SLC2A5 SLC2A6 SLC35F4 SLC37A4 SLC38A5 SLC43A2 SLC43A3 SLC48A1 SLC4A10 SLC6A3
SLC6A5 SLC7A4 SLC7A5P1 SLC7A7 SLC7A8 SLC9A3 SLC9A9 SLCO1B1 SLCO3A1 SLCO5A1 SLFN13 SLX1A SLX9P3 SMAP2 SMDT1 SMIM22 SMIM35 SMPD3 SMPDL3B SMTNL1 SMYD1 SMYD3 SNAI3 SNAPC5 SNCAIP
SND1 SNN SNRNP25 SNRPCP5 SNX18P2 SNX20 SNX25P1 SNX29 SNX29P1 SOX13 SOX8 SP140 SPACA5 SPATA24 SPATA31A1 SPATA31A3 SPATA31A7 SPATA31B1P SPCS1 SPCS2 SPCS2P4 SPDYE12 SPDYE17 SPESP1 SPI1
SPINT2 SPNS1 SPNS3 SPP1 SPPL2B SPSB1 SPSB4 SREBF1 SREBF2 SRGN SRM SRP9P1 SRPRB SRPX SSNA1 SSPOP SSR1 SSR2 SSR3 SSR4 SSTR3 SSU72 ST13P15 ST13P18 ST13P19
ST13P5 ST14 ST3GAL6 ST6GAL2 ST6GALNAC4 ST6GALNAC5 ST8SIA2 ST8SIA4 STARD5 STARD8 STK17B STPG3 STS STX11 STXBP2 SUB1P4 SUCLG2P2 SUCNR1 SUMF2 SUMO2P1 SUMO2P19 SUPT16HP1 SURF2 SUSD3 SVIL2P
SVOP SYCE1L SYK SYNDIG1 SYNE3 SYNGR2 SYNGR4 SYNPR SYTL1 SYVN1 TAF4B TAF6L TAFA5 TAFAZZIN TAGAP TAGLN2 TAGLN2P1 TALDO1 TAPBP TAPBPL TATDN2P1 TBC1D13 TBC1D21 TBC1D26 TBC1D27P
TBC1D28 TBC1D30 TBC1D3C TBC1D3D TBC1D3H TBL1Y TBPL2 TBX10 TBX21 TBX6 TBXT TCERG1L TCF15 TCF4 TCIRG1 TCN2 TCTA TDO2 TDRD10 TECPR1 TECR TENT5C TERF1P2 TERT TEX12
TEX14 TEX9 TFAP4 TFEC TGFA TGFBR3L THA1P THAP12P7 THAP5 THEMIS THEMIS2 THPO THSD7B TICAM2 TIGD3 TIGIT TIMD4 TIMM13 TIPE2 TK1 TKFC TKTL1 TLNRD1 TLR1 TLR4
TLR6 TLR7 TLR9 TMC3 TMC6 TMC8 TMCC2 TMCC3 TMEM109 TMEM132B TMEM132C TMEM132E TMEM150B TMEM176A TMEM176B TMEM178B TMEM179 TMEM190 TMEM208 TMEM210 TMEM233 TMEM238 TMEM240 TMEM243 TMEM255A
TMEM255B TMEM258 TMEM270 TMEM52 TMEM53 TMEM61 TMEM63A TMEM63C TMEM72 TMEM86B TMEM97P1 TMPRSS15 TMSB4X TMSB4XP1 TMSB4XP8 TMSB4Y TMT1A TNFRSF13B TNFRSF13C TNFRSF14 TNFRSF17 TNFRSF18 TNFRSF1B TNFRSF25 TNFRSF4
TNFRSF8 TNFSF11 TNFSF13 TNFSF8 TNK2 TNNI2 TNNI3K TNNT3 TNRC18P2 TOR2A TOR3A TOX2 TP53TG3B TP53TG3D TPCN1 TPGS1 TPI1P2 TPMTP1 TPPP TPRX1 TPRXL TPTE TRABD TRABD2B TRADD
TRAF1 TRAF3IP3 TRAM2 TRAPPC6A TRBC2 TRBJ2-2P TRBV12-5 TRBV20-1 TRBV29-1 TRBV5-4 TRBV6-5 TREX1 TREX2 TRIM47 TRIM60P18 TRIP13 TRPM5 TRPM8 TRPT1 TSHR TSHZ1 TSPEAR TSPO TSPOAP1 TSSK6
TSTD1 TTC21A TTC22 TTC36 TTC4P1 TTC7A TTLL10 TTYH2 TUBA3GP TUBB2B TUBB4A TUBB7P TUBB8 TUBB8P1 TUBB8P10 TUBB8P11 TUBB8P4 TUBB8P9 TUBBP1 TUBBP9 TUBGCP6 TUFM TUT1 TWF1P1 TWF2
TXLNB TXLNGY TXNDC11 TXNDC5 TYMP UBA52P6 UBALD1 UBBP4 UBE2FP1 UBE2J1 UBE2L6 UBE2MP1 UBE2Q2P16 UBE2Q2P4Y UBE2Q2P5Y UBE2QL1 UBE2SP1 UBE2V1P2 UBQLN4P1 UCP2 UMODL1 UNC13C UNC5A UNC93B1 UNC93B2
UNC93B3 UNC93B4 UNC93B5 UNC93B6 UPF3AP2 UROC1 USP7 USP9Y UTF1 UTS2R UTY VASH2 VAV1 VDAC1P2 VDAC2P3 VEGFB VENTXP3 VILL VIPR1 VIPR2 VN1R21P VN1R85P VOPP1 VPREB3 VPS26AP1
VPS51 VSTM4 VTI1BP3 VWC2L WAS WDR72 WDR90 WHRN WIPF1 WIPF3 WNK2 WNT1 WNT10A WNT6 WNT7A WNT8B WWP2 XCR1 XDH XIRP1 XK XKR6 XPO6P1 XPOTP1 XRCC6P2
YBX1 YBX1P1 YBX1P10 YBX1P2 YBX1P6 YBX2P1 YPEL3 YPEL4 YTHDF2P1 YWHAEP7 YWHAZP5 YY2 ZACN ZAP70 ZBED10P ZBP1 ZBTB38 ZBTB7B ZBTB7C ZBTB8OSP2 ZDHHC11 ZDHHC11B ZDHHC12 ZFP3 ZFP36L2
ZFP92 ZFY ZMAT4 ZMIZ2 ZMYND15 ZNF209P ZNF229 ZNF256 ZNF257 ZNF296 ZNF423 ZNF467 ZNF479 ZNF492 ZNF519P3 ZNF524 ZNF560 ZNF598 ZNF628 ZNF676 ZNF680 ZNF681 ZNF709 ZNF716 ZNF723
ZNF725P ZNF727 ZNF728 ZNF729 ZNF733P ZNF740 ZNF775 ZNF804A ZNF815P ZNF826P ZNF860 ZNF890P ZNF98 ZNF99 ZNHIT2 ZNRF2 ZNRF2P2 ZP1 ZSWIM6

Gene set: RPMI8226
